Organism: Homo sapiens
Source: GenCC gene-disease validity submissions

Genes (1):
- LMNA (lamin A/C): supportive (autosomal dominant, Orphanet) PMID:12927431 PMID:19270485

Disease: atypical Werner syndrome
Identifier: MONDO:0019321
